Organism: Homo sapiens
Source: HGNC gene groups

Members (6):
- ABRAXAS1
- BABAM1
- BABAM2
- BRCA1
- BRCC3
- UIMC1 (ubiquitin interaction motif containing 1)

Gene group: BRCA1 A complex
This complex is critical for BRCA1 recruitment to the sites of DNA damage. References: PMID:27001068, PMID:27325824, PMID:27288411.
Identifier: HGNC group 1328
